Organism: Homo sapiens
Source: Harmonizome dataset GeneSigDB Published Gene Signatures
Set type: PubMedID
Association: gene-PubMedID associations by PubMedID of publication reporting gene signature
Measurement: association by data aggregation

Genes (32):
- CAPG (capping actin protein, gelsolin like)
- HRAS (HRas proto-oncogene, GTPase)
- E2F2 (E2F transcription factor 2)
- PAX5 (paired box 5)
- CCND2 (cyclin D2)
- PXN (paxillin)
- RASGRP2 (RAS guanyl releasing protein 2)
- NOTCH1 (notch receptor 1)
- HOXA7 (homeobox A7)
- ZFP36 (ZFP36 zinc finger CCCH-type)
- SOX4 (SRY-box transcription factor 4)
- IL17RB (interleukin 17 receptor B)
- GNA12 (G protein subunit alpha 12)
- NFKBIA (NFKB inhibitor alpha)
- CRIP2 (cysteine rich protein 2)
- MEF2D (myocyte enhancer factor 2D)
- MEIS1 (Meis homeobox 1)
- BCL11A (BCL11 transcription factor A)
- HMGA1 (high mobility group AT-hook 1)
- IL4R (interleukin 4 receptor)
- RASGRP1 (RAS guanyl releasing protein 1)
- NF1 (neurofibromin 1)
- GFI1 (growth factor independent 1 transcriptional repressor)
- IFNGR2 (interferon gamma receptor 2)
- MYB (MYB proto-oncogene, transcription factor)
- DNAJC6 (DnaJ heat shock protein family (Hsp40) member C6)
- CORO1A (coronin 1A)
- SMAD3 (SMAD family member 3)
- PIM1 (Pim-1 proto-oncogene, serine/threonine kinase)
- RUNX1 (RUNX family transcription factor 1)
- MYC (MYC proto-oncogene, bHLH transcription factor)
- TSPOAP1 (TSPO associated protein 1)

Gene set: 16423987-SuppTable3c
Study: PMID:16423987
Link: http://genesigdb.org/genesigdb/signaturedetail.jsp?signatureId=16423987-SuppTable3c
